# transforming growth factor beta receptor signaling pathway

Organism: Sus scrofa
Source: Gene Ontology annotations
Aspect: biological process
Evidence codes: IBA biological aspect of ancestor; IDA direct assay; IEA electronic annotation; ISS sequence or structural similarity

The series of molecular signals initiated by an extracellular ligand binding to a transforming growth factor beta receptor on the surface of a target cell, and ending with the regulation of a downstream cellular process, e.g. transcription.

Genes annotated directly (7):
- TGFB3 (transforming growth factor beta 3): involved in, ISS; IBA; IEA
- TGFBR3 (transforming growth factor beta receptor 3): involved in, IBA; IEA; ISS PMID:1333192
- TGFB1 (transforming growth factor beta 1): involved in, ISS; IBA; IEA
- SMAD3 (SMAD family member 3): involved in, ISS; IBA
- TGFBR1 (transforming growth factor beta receptor 1): involved in, IBA; IEA; ISS
- TGFB2 (transforming growth factor beta 2): involved in, IBA; ISS
- ENG (endoglin): involved in, IDA PMID:8294451; IEA

Genes annotated directly: involved in, IBA (11):
A0A287BBU6, ACVRL1, CITED2, DUSP22, GDF11, MSTN, SMAD5, SMAD9, TGFBR3L, WFIKKN1, WFIKKN2

Genes annotated directly: involved in, IEA (19):
- ACVR1 (activin A receptor type 1)
- APPL2 (adaptor protein, phosphotyrosine interacting with PH domain and leucine zipper 2)
- ARRB2 (arrestin beta 2)
- CCN3 (cellular communication network factor 3)
- CITED1 (Cbp/p300 interacting transactivator with Glu/Asp rich carboxy-terminal domain 1)
- DAB2 (DAB adaptor protein 2)
- FERMT2 (FERM domain containing kindlin 2)
- FSHB (follicle stimulating hormone subunit beta)
- JUN (Jun proto-oncogene, AP-1 transcription factor subunit)
- LRRC32 (leucine rich repeat containing 32)
- LTBP3 (latent transforming growth factor beta binding protein 3)
- NLK (nemo like kinase)
- SMAD2 (SMAD family member 2)
- SMAD7 (SMAD family member 7)
- SRC (SRC proto-oncogene, non-receptor tyrosine kinase)
- TGFBR2 (transforming growth factor beta receptor 2)
- USP15 (ubiquitin specific peptidase 15)
- USP9X (ubiquitin specific peptidase 9 X-linked)
- ZMIZ1 (zinc finger MIZ-type containing 1)

Genes annotated directly: involved in, IBA; IEA (8):
RGCC ZFYVE9 ITGB5 ADAM9 FOXH1 LOC100152566 ZYX SMAD4

Further genes annotated to more specific terms (1):
- LOC100520248 (EP300-interacting inhibitor of differentiation 2)

Identifier: GO:0007179
Synonyms: TGF-beta receptor signaling pathway; TGF-beta receptor signalling pathway; TGFbeta receptor signaling pathway; TGFbeta receptor signalling pathway; transforming growth factor beta receptor signalling pathway
Parent terms: is a transforming growth factor beta receptor superfamily signaling pathway; part of cellular response to transforming growth factor beta stimulus
Child terms with annotated genes: transforming growth factor beta receptor complex assembly (1)
